fumarate hydratase activity
Macaca mulatta, Gene Ontology annotations

Catalysis of the reaction: (S)-malate = fumarate + H2O.

Identifier: GO:0004333
Parent terms: is a hydro-lyase activity
Aspect: molecular function
Evidence codes: IBA biological aspect of ancestor; IEA electronic annotation

Genes annotated directly (1):
- FH (fumarate hydratase): enables, IEA; IBA
